Rhinitis allergic perennial
Homo sapiens, miEAA, MNDR precursor

microRNAs (418):
hsa-let-7b, hsa-let-7c, hsa-let-7d, hsa-let-7e, hsa-let-7g, hsa-let-7i, hsa-mir-100, hsa-mir-106a, hsa-mir-106b, hsa-mir-107, hsa-mir-10a, hsa-mir-10b, hsa-mir-1179, hsa-mir-1180, hsa-mir-1181, hsa-mir-1183, hsa-mir-1202, hsa-mir-1207, hsa-mir-122, hsa-mir-1224, hsa-mir-1227, hsa-mir-1228, hsa-mir-1229, hsa-mir-1231, hsa-mir-1234,
hsa-mir-1236, hsa-mir-1245a, hsa-mir-1245b, hsa-mir-1246, hsa-mir-1247, hsa-mir-1249, hsa-mir-1256, hsa-mir-1258, hsa-mir-125a, hsa-mir-126, hsa-mir-1260a, hsa-mir-1266, hsa-mir-127, hsa-mir-1271, hsa-mir-1273c, hsa-mir-1275, hsa-mir-1286, hsa-mir-1287, hsa-mir-1290, hsa-mir-1293, hsa-mir-1296, hsa-mir-1297, hsa-mir-1299, hsa-mir-1301, hsa-mir-1303,
hsa-mir-1305, hsa-mir-130a, hsa-mir-130b, hsa-mir-132, hsa-mir-1322, hsa-mir-1323, hsa-mir-133b, hsa-mir-134, hsa-mir-135b, hsa-mir-136, hsa-mir-137, hsa-mir-139, hsa-mir-140, hsa-mir-141, hsa-mir-142, hsa-mir-143, hsa-mir-144, hsa-mir-145, hsa-mir-1469, hsa-mir-146a, hsa-mir-146b, hsa-mir-1471, hsa-mir-147a, hsa-mir-147b, hsa-mir-148a,
hsa-mir-148b, hsa-mir-149, hsa-mir-150, hsa-mir-151a, hsa-mir-151b, hsa-mir-152, hsa-mir-154, hsa-mir-155, hsa-mir-15a, hsa-mir-15b, hsa-mir-17, hsa-mir-181c, hsa-mir-181d, hsa-mir-182, hsa-mir-1827, hsa-mir-183, hsa-mir-184, hsa-mir-185, hsa-mir-186, hsa-mir-187, hsa-mir-188, hsa-mir-18a, hsa-mir-18b, hsa-mir-1909, hsa-mir-190a,
hsa-mir-190b, hsa-mir-191, hsa-mir-1915, hsa-mir-192, hsa-mir-193a, hsa-mir-193b, hsa-mir-195, hsa-mir-196b, hsa-mir-197, hsa-mir-198, hsa-mir-199b, hsa-mir-19a, hsa-mir-200a, hsa-mir-200b, hsa-mir-200c, hsa-mir-202, hsa-mir-204, hsa-mir-205, hsa-mir-206, hsa-mir-208a, hsa-mir-208b, hsa-mir-20a, hsa-mir-20b, hsa-mir-21, hsa-mir-210,
hsa-mir-211, hsa-mir-2110, hsa-mir-212, hsa-mir-214, hsa-mir-215, hsa-mir-216a, hsa-mir-216b, hsa-mir-217, hsa-mir-22, hsa-mir-221, hsa-mir-222, hsa-mir-223, hsa-mir-224, hsa-mir-2355, hsa-mir-23a, hsa-mir-23b, hsa-mir-25, hsa-mir-26b, hsa-mir-27a, hsa-mir-27b, hsa-mir-28, hsa-mir-2861, hsa-mir-296, hsa-mir-297, hsa-mir-298,
hsa-mir-299, hsa-mir-29a, hsa-mir-29c, hsa-mir-300, hsa-mir-301a, hsa-mir-301b, hsa-mir-302a, hsa-mir-302b, hsa-mir-302c, hsa-mir-302d, hsa-mir-302e, hsa-mir-302f, hsa-mir-30a, hsa-mir-30b, hsa-mir-30d, hsa-mir-30e, hsa-mir-31, hsa-mir-3148, hsa-mir-3151, hsa-mir-3163, hsa-mir-3186, hsa-mir-3196, hsa-mir-32, hsa-mir-320a, hsa-mir-320e,
hsa-mir-323a, hsa-mir-323b, hsa-mir-324, hsa-mir-325, hsa-mir-326, hsa-mir-328, hsa-mir-330, hsa-mir-331, hsa-mir-335, hsa-mir-337, hsa-mir-338, hsa-mir-339, hsa-mir-33a, hsa-mir-33b, hsa-mir-340, hsa-mir-342, hsa-mir-345, hsa-mir-346, hsa-mir-34a, hsa-mir-34b, hsa-mir-34c, hsa-mir-361, hsa-mir-362, hsa-mir-363, hsa-mir-365a,
hsa-mir-365b, hsa-mir-367, hsa-mir-369, hsa-mir-370, hsa-mir-371a, hsa-mir-372, hsa-mir-373, hsa-mir-374a, hsa-mir-374b, hsa-mir-375, hsa-mir-376b, hsa-mir-376c, hsa-mir-377, hsa-mir-378a, hsa-mir-378b, hsa-mir-378c, hsa-mir-378e, hsa-mir-378f, hsa-mir-378g, hsa-mir-378h, hsa-mir-378i, hsa-mir-379, hsa-mir-381, hsa-mir-382, hsa-mir-383,
hsa-mir-384, hsa-mir-3940, hsa-mir-409, hsa-mir-410, hsa-mir-411, hsa-mir-421, hsa-mir-422a, hsa-mir-423, hsa-mir-424, hsa-mir-425, hsa-mir-4257, hsa-mir-429, hsa-mir-4306, hsa-mir-431, hsa-mir-432, hsa-mir-433, hsa-mir-448, hsa-mir-449a, hsa-mir-449b, hsa-mir-449c, hsa-mir-450b, hsa-mir-451a, hsa-mir-451b, hsa-mir-452, hsa-mir-454,
hsa-mir-455, hsa-mir-483, hsa-mir-484, hsa-mir-485, hsa-mir-487a, hsa-mir-487b, hsa-mir-488, hsa-mir-489, hsa-mir-490, hsa-mir-491, hsa-mir-492, hsa-mir-493, hsa-mir-494, hsa-mir-495, hsa-mir-497, hsa-mir-498, hsa-mir-499a, hsa-mir-499b, hsa-mir-500a, hsa-mir-500b, hsa-mir-501, hsa-mir-502, hsa-mir-503, hsa-mir-504, hsa-mir-505,
hsa-mir-506, hsa-mir-507, hsa-mir-508, hsa-mir-510, hsa-mir-511, hsa-mir-513b, hsa-mir-513c, hsa-mir-517a, hsa-mir-517c, hsa-mir-518b, hsa-mir-518c, hsa-mir-518e, hsa-mir-518f, hsa-mir-519b, hsa-mir-519c, hsa-mir-519d, hsa-mir-519e, hsa-mir-520a, hsa-mir-520b, hsa-mir-520c, hsa-mir-520d, hsa-mir-520e, hsa-mir-520f, hsa-mir-520g, hsa-mir-520h,
hsa-mir-522, hsa-mir-523, hsa-mir-524, hsa-mir-525, hsa-mir-526b, hsa-mir-527, hsa-mir-532, hsa-mir-539, hsa-mir-542, hsa-mir-544a, hsa-mir-544b, hsa-mir-545, hsa-mir-548b, hsa-mir-548c, hsa-mir-551a, hsa-mir-552, hsa-mir-557, hsa-mir-561, hsa-mir-564, hsa-mir-567, hsa-mir-569, hsa-mir-570, hsa-mir-571, hsa-mir-572, hsa-mir-574,
hsa-mir-575, hsa-mir-577, hsa-mir-582, hsa-mir-583, hsa-mir-584, hsa-mir-589, hsa-mir-590, hsa-mir-591, hsa-mir-592, hsa-mir-593, hsa-mir-595, hsa-mir-596, hsa-mir-598, hsa-mir-599, hsa-mir-600, hsa-mir-601, hsa-mir-602, hsa-mir-603, hsa-mir-605, hsa-mir-608, hsa-mir-610, hsa-mir-611, hsa-mir-612, hsa-mir-614, hsa-mir-615,
hsa-mir-616, hsa-mir-617, hsa-mir-619, hsa-mir-621, hsa-mir-622, hsa-mir-624, hsa-mir-625, hsa-mir-627, hsa-mir-628, hsa-mir-629, hsa-mir-630, hsa-mir-632, hsa-mir-633, hsa-mir-635, hsa-mir-636, hsa-mir-637, hsa-mir-638, hsa-mir-640, hsa-mir-641, hsa-mir-642a, hsa-mir-642b, hsa-mir-646, hsa-mir-647, hsa-mir-648, hsa-mir-650,
hsa-mir-652, hsa-mir-654, hsa-mir-655, hsa-mir-657, hsa-mir-658, hsa-mir-659, hsa-mir-660, hsa-mir-661, hsa-mir-662, hsa-mir-663a, hsa-mir-663b, hsa-mir-668, hsa-mir-671, hsa-mir-675, hsa-mir-7-1, hsa-mir-7-2, hsa-mir-7-3, hsa-mir-708, hsa-mir-711, hsa-mir-718, hsa-mir-744, hsa-mir-758, hsa-mir-760, hsa-mir-765, hsa-mir-766,
hsa-mir-767, hsa-mir-769, hsa-mir-873, hsa-mir-874, hsa-mir-885, hsa-mir-922, hsa-mir-92b, hsa-mir-93, hsa-mir-933, hsa-mir-935, hsa-mir-938, hsa-mir-942, hsa-mir-944, hsa-mir-95, hsa-mir-96, hsa-mir-98, hsa-mir-99a, hsa-mir-99b
